Organism: Homo sapiens
Source: GenCC gene-disease validity submissions

Genes (1):
- ZNF81 (zinc finger protein 81): limited (unknown, Labcorp Genetics (formerly Invitae)) PMID:15121780 PMID:22634100

Disease: intellectual developmental disorder, X-linked 45
Identifier: MONDO:0010344
